Organism: Danio rerio
Source: FishEnrichr library Phenotype GeneRIF Predicted zscore
Set type: genes predicted for the term from their co-expression with genes already linked to it

Genes (78):
ahctf1, ajuba, akt2, arf1, aspm, aurka, aurkb, brca2, buc, ca15b, cdk2, cdkn1ca, cemip2, ctnna1, cyp11a1.1, dcaf7, dld, dnaaf4, dnmt1, dtl, esco2, ewsr1a, fgfr1a, gbx2, greb1,
gspt1l, hcfc1a, hells, hmmr, igf2bp1, isl2a, jmjd6, kif11, lama1, lamb1a, lfng, mid1ip1l, mylipa, ncapd2, ncaph, ncln, neurog1, nucleolin, nus1, nusap1, oc90, odad3, otx2b, pak4, pard6gb,
plk1, prmt6, ptch2, pwp2h, racgap1, rad21a, rarab, rbpja, ror2, rrm2, ruvbl2, sae1, sass6, scrib, selenoh, six3b, slc2a10, smarca4a, smo, sox11b, sox19b, ssrp1a, tnpo2a, top2a, ttk,
vangl2, vsx2, yap1

Gene set: exit from mitosis
